Organism: Arabidopsis thaliana
Source: Gene Ontology annotations
Aspect: biological process
Evidence codes: IEA electronic annotation

Genes annotated directly (1):
- MCM2 (minichromosome maintenance (MCM2/3/5) family protein): involved in, IEA

Further genes annotated to more specific terms (32):
- AT3G54750 (downstream neighbor of Son)
- ATE2F2 (winged-helix DNA-binding transcription factor family protein)
- BIN4 (double-stranded DNA binding protein)
- CDC2 (cell division control 2)
- CDC45
- CDC6 (cell division control 6)
- CDKB1;1 (cyclin-dependent kinase B1;1)
- CDT1A (CDT1-like protein A)
- CDT1B (CDT1-like protein B)
- CKS1 (cyclin-dependent kinase-subunit 1)
- CYCA2;1 (cyclin a2;1)
- CYCA2;3 (CYCLIN A2;3)
- CYCD5;1 (cyclin d5;1)
- DEL1 (DP-E2F-like 1)
- DPB (Transcription factor DP)
- FZR2 (FIZZY-related 2)
- ICU2 (DNA-directed DNA polymerase)
- ILP1
- KAK (HECT ubiquitin protein ligase family protein KAK)
- KRP2 (KIP-related protein 2)
- MCM3 (Minichromosome maintenance (MCM2/3/5) family protein)
- MCM4 (Minichromosome maintenance (MCM2/3/5) family protein)
- MCM6 (minichromosome maintenance (MCM2/3/5) family protein)
- POLD2 (DNA polymerase delta small subunit)
- PSF1 (partner of SLD five 1)
- RAD51 (RAS associated with diabetes protein 51)
- RHL1 (root hair initiation protein root hairless 1 (RHL1))
- RHL2 (Spo11/DNA topoisomerase VI, subunit A protein)
- SIM (cyclin-dependent protein kinase inhibitor)
- TCP15 (TCP family transcription factor)
- TOP6B (topoisomerase 6 subunit B)
- UVI4 (uv-b-insensitive 4)

GO term: cell cycle DNA replication
The DNA-dependent DNA replication that takes place as part of the cell cycle.
Identifier: GO:0044786
Parent terms: is a DNA-templated DNA replication; is a cell cycle process
Child terms with annotated genes: nuclear DNA replication (12); DNA endoreduplication (21); cell cycle DNA replication initiation (4); DNA strand elongation involved in cell cycle DNA replication (1); cell cycle DNA replication maintenance of fidelity (1)
